Organism: Homo sapiens
Source: Rat Genome Database disease ontology annotations
Evidence codes: EXP inferred from experiment

Genes annotated directly (1):
- FRAS1 (Fraser extracellular matrix complex subunit 1): EXP from CTD PMID:17163535

Further genes annotated to more specific terms (1):
- TWIST2 (twist family bHLH transcription factor 2)

Disease: Macrostomia
Greatly exaggerated width of the mouth, resulting from failure of union of the maxillary and mandibular processes, with extension of the oral orifice toward the ear. The defect may be unilateral or bilateral. (Dorland, 27th ed)
Identifier: DOID:9008205
Synonyms: COMMISSURAL CLEFT, ISOLATED; LATERAL CLEFT, ISOLATED; MACROSTOMIA, ISOLATED; Macrostomias; TRANSVERSE CLEFT, ISOLATED
Parent terms: is a Mouth Abnormalities
Child terms with annotated genes: Barber-Say syndrome (1); ablepharon macrostomia syndrome (1)
